Disease: glycerol kinase deficiency
Species: Homo sapiens
Database: Rat Genome Database disease ontology annotations
Description: An inherited metabolic disorder characterized_by wide range of phenotypic variability; patients can have severe metabolic and CNS abnormalities, while others possess hyperglycerolemia and glyceroluria with no other apparent phenotype and that has material basis in mutation in the GK gene on chromosome Xp21.
Identifier: DOID:0060363
Synonyms: DEFICIENCY OF GLYCEROL KINASE; GK1 deficiency; GKD; GK deficiency; hyperglycerolemia
Parent terms: is a carbohydrate metabolic disorder
Evidence codes: IAGP association of genotype and phenotype; ISS sequence or structural similarity

Genes annotated directly (1):
- GK (glycerol kinase): IAGP from ClinVar; IAGP from OMIM; IAGP from ClinVar PMID:25741868; 3 more
